PD084420
Homo sapiens, Probes & Drugs

Targets (4):
- CYP1A2 (cytochrome P450 family 1 subfamily A member 2): biochemical pActivity 6.85
- CYP2C19 (cytochrome P450 family 2 subfamily C member 19): biochemical pActivity 6.96
- CYP2C9 (cytochrome P450 family 2 subfamily C member 9): biochemical pActivity 6.5
- PLK4 (polo like kinase 4): biochemical pActivity 8.64
